Vsx2
Mus musculus, miEAA, TransmiR Transcription factors precursor

microRNAs (11):
mmu-mir-7b, mmu-mir-9b-3, mmu-mir-12198, mmu-mir-7074, mmu-mir-12196, mmu-mir-101c, mmu-mir-7578, mmu-mir-8111, mmu-mir-1906-1, mmu-mir-770, mmu-mir-1936
